GO term: lipid oxidation
Species: Drosophila melanogaster
Database: Gene Ontology annotations
Description: The removal of one or more electrons from a lipid, with or without the concomitant removal of a proton or protons, by reaction with an electron-accepting substance, by addition of oxygen or by removal of hydrogen.
Identifier: GO:0034440
Parent terms: is a lipid modification
Child terms with annotated genes: fatty acid oxidation (40)
Aspect: biological process
Evidence codes: IDA direct assay

Genes annotated directly (1):
- Hnf4 (Hepatocyte nuclear factor 4): involved in, IDA PMID:19254568

Further genes annotated to more specific terms (40):
Acox57D-p CPT2 Mfe2 Hacl Abcd3 Mtpalpha ACOX1 Abcd1 Acadvl Acox3 Mtpbeta CG17544 CG4860 whd Amacr wal CG3699 CG4598 Etfb Mcad CG9547 CG17597 Etf-QO Acat1 ScpX
AdipoR Arc42 CG5265 CG9577 CG8778 CG4594 Egm Acox57D-d Echs1 CRAT Dci CROT CG4592 CG4586 yip2
